Organism: Homo sapiens
Source: Enrichr library Cancer Cell Line Encyclopedia
Set type: genes highly expressed in a cancer cell line relative to other lines
Resource: https://portals.broadinstitute.org/ccle/home

Genes (71):
- FAM201A (family with sequence similarity 201 member A)
- SOX7 (SRY-box transcription factor 7)
- PDPN (podoplanin)
- KLHL35 (kelch like family member 35)
- LOC338817
- RFPL1S (RFPL1 antisense RNA 1)
- TAF7L (TATA-box binding protein associated factor 7 like)
- ZNF37BP (zinc finger protein 37B, pseudogene)
- C10orf55 (chromosome 10 putative open reading frame 55)
- LINC-PINT (long independently transcribed non-coding RNA, p53 induced transcript)
- SLC16A8 (solute carrier family 16 member 8)
- ANGEL1 (angel homolog 1)
- PAEP (progestagen associated endometrial protein)
- LINC00472 (long independently transcribed non-coding RNA 472)
- SHE (Src homology 2 domain containing E)
- NPTX2 (neuronal pentraxin 2)
- DMBT1 (deleted in malignant brain tumors 1)
- NEXMIF (neurite extension and migration factor)
- PCNP (PEST proteolytic signal containing nuclear protein)
- LAMC3 (laminin subunit gamma 3)
- SCN8A (sodium voltage-gated channel alpha subunit 8)
- RGN (regucalcin)
- TDRD10 (tudor domain containing 10)
- LOC100130428
- MKX (mohawk homeobox)
- RSPO4 (R-spondin 4)
- MEI1 (meiotic double-stranded break formation protein 1)
- ALPK3 (alpha kinase 3)
- WNK4 (WNK lysine deficient protein kinase 4)
- SMC1B (structural maintenance of chromosomes 1B)
- KCNS1 (potassium voltage-gated channel modifier subfamily S member 1)
- LOC100506797
- PRR18 (proline rich 18)
- RUFY2 (RUN and FYVE domain containing 2)
- SLC8A2 (solute carrier family 8 member A2)
- ABCA17P (ATP binding cassette subfamily A member 17, pseudogene)
- INSC (INSC spindle orientation adaptor protein)
- LOC100507579
- NEFH (neurofilament heavy chain)
- PWAR5 (Prader Willi/Angelman region RNA 5)
- ABHD10 (abhydrolase domain containing 10, depalmitoylase)
- PCDHGB5 (protocadherin gamma subfamily B, 5)
- GPATCH2L (G-patch domain containing 2 like)
- GCK (glucokinase)
- MT4 (metallothionein 4)
- FLJ21369
- IL36R (interleukin 36 receptor)
- TSNARE1 (t-SNARE domain containing 1)
- CNTD1 (cyclin N-terminal domain containing 1)
- VSTM1 (V-set and transmembrane domain containing 1)
- BLID (BH3-like motif containing, cell death inducer)
- ZNF541 (zinc finger protein 541)
- ADTRP (androgen dependent TFPI regulating protein)
- TDRD9 (tudor domain containing 9)
- LOC100507563
- IRX4 (iroquois homeobox 4)
- TH (tyrosine hydroxylase)
- ZNF354C (zinc finger protein 354C)
- TTBK2 (tau tubulin kinase 2)
- ZFR2 (zinc finger RNA binding protein 2)
- WBP2NL (WBP2 N-terminal like)
- TCAM1P (testicular cell adhesion molecule 1, pseudogene)
- NOX4 (NADPH oxidase 4)
- DMRT2 (doublesex and mab-3 related transcription factor 2)
- ZNF662 (zinc finger protein 662)
- SPDYA (speedy/RINGO cell cycle regulator family member A)
- ERCC6L2 (ERCC excision repair 6 like 2)
- LOC375196 (uncharacterized LOC375196)
- GPR143 (G protein-coupled receptor 143)
- M1AP (meiosis 1 associated protein)
- SYCP2 (synaptonemal complex protein 2)

Gene list: CAL62 THYROID
